# m-AAA complex

Organism: Candida albicans SC5314
Source: Gene Ontology annotations
Aspect: cellular component
Evidence codes: IBA biological aspect of ancestor

Protease complex of the mitochondrial inner membrane that is involved in mitochondrial protein turnover and in processing of proteins imported into mitochondria.

Genes annotated directly (2):
- AFG3 (AAA family ATPase): part of, IBA
- CAALFM_C200700WA (m-AAA protease subunit): part of, IBA

Identifier: GO:0005745
Parent terms: is a inner mitochondrial membrane protein complex; is a peptidase complex
